Gene list: Somatosensory areas
Species: Mus musculus
Database: Enrichr library Allen Brain Atlas
Set type: genes expressed above or below the brain average in a brain structure
Resource: http://www.brain-map.org/

Up-regulated or higher (301):
Ap4s1, Brd7, Cckbr, Gipr, Hpgds, Spire1, Arpp19, C10ORF90, Melk, Dusp3, Tyrp1, Hs3st2, Spag5, Zdhhc2, Ykt6, E2f8, Samd4b, Thbs4, Ndfip2, Mphosph6, Spats2l, Ccng2, Jsrp1, Igsf5, Itgav,
Kcnh5, Nectin3, R3hdm1, Dpp8, Gcc1, Arfgap3, Fgfr1op2, Abcb6, Ccnt1, Dpy19l1, Serpinc1, Nanos2, Tmem196, Ppp1r37, Efna5, Hao2, Pitx3, Pik3r1, Hoxc12, Pak1, Fam8a1, Hecw2, Slc10a2, Zbed3, Disc1,
Rnf146, Usp10, Setd2, Lrwd1, Nexn, Tspan11, Crybb1, Abcd2, Prex1, Krt77, Ankra2, Snai1, Klhdc1, Extl1, Efhd2, Slc60a1, Pknox2, Eya4, Hddc3, Timm8b, KIAA0101, Wnt9a, ZNF226, Cdc26, Cbx6,
Pde8b, Cyrib, Itpa, Grpr, Tnfrsf11a, Acrv1, Rab6a, Cux2, Hs6st3, Satb2, Ppid, Il17ra, Nqo1, Bmp1, CXORF56, Ctu1, Mmgt1, Gipc1, Prickle1, Tbrg1, Fadd, Mical1, Ferry3, Dut, Adam33,
Commd4, Ptn, Dact2, Tnnt3, Sorcs1, Gpa33, Kcnq5, P4ha3, Insm2, Zdhhc8, Acvr1c, Mrpl48, Rassf3, Ncf2, Nlk, Vps26c, Mllt3, Cebpd, Opn1sw, G2e3, Cdh12, Larp1, Sytl2, Klk9, Tmem215,
A2ml1, Septin1, Zic4, Slc39a1, Leng9, C17ORF96, Pamr1, Gpr20, Rad18, Smtnl1, Mtus2, Vps72, Ddx19a, Rorb, Tmem14a, UGT2B7, Kat14, Abhd14a, Aco1, Otud7b, C11ORF57, Katnal1, D130043K22Rik, Slc30a7, Dlgap3,
Aggf1, Padi3, Adra1a, Ccng1, Gas2l3, Zfp697, Ssr4, Irgq, Tlnrd1, Sidt1, Ypel3, Irx6, CCL21, Mnx1, Mical2, Ccdc86, Kcnh7, Dolpp1, Mras, Col19a1, Chrnd, Tmem88, Igsf9b, Abl1, Arhgap25,
Cnot7, Myo18a, Pkdrej, Spry2, Atoh8, Kcnt2, Rhobtb2, Rftn2, Synpo2l, Stard3, Klhl20, Gsc2, Pdzrn3, Jdp2, Raph1, Syt12, Afap1l1, Pak5, Stard8, Prokr1, ZNF280B, Prkag1, Zfp281, Stx1a, Or2b11,
Trak2, Slc4a11, Cables1, Wdr5, C3ORF14, Zfp830, Kcnk2, Tmem132d, Neto2, Mmadhc, Coch, Lrp1, Anxa11, Camta2, Gca, Foxo3, Coq9, Kcnb1, Slitrk5, Rnf214, Cav2, Egln1, Sel1l3, Apba2, Pcdhb4,
Acap1, Plxnd1, Polr3h, Samd7, Pik3r5, Tsen34, Satb1, KIAA1715, Hgf, FAM205A, Ttc7, Ppp1r3f, Rpap3, Arhgef25, Dhrs7c, Soat2, Dpep3, Pir, C17ORF59, C7ORF25, Creb3l4, Pdk1, Exoc8, Gask1b, Lrrc57,
KIAA1107, Pdp1, Psmc3, Pcdh7, Vps8, Qtman, Atg4c, Drp2, Cchcr1, Vasn, Brsk1, Fancg, Myo9b, Tbc1d30, Hoxd12, Arc, Dcbld2, Dtwd1, Myl4, Slc30a4, Ier5, Camk1g, Ppwd1, Ppm1l, Adamts9,
KIAA1549L, Chrm3, Gsdma, Akirin1, Ammecr1l, Cry2, Cacnb4, Tbc1d7, Ttll11, Wnt10a, Ly6e, Septin8, Ctnna2, Arl5c, Tmem86a, Rpp25, Zbtb45, Pip5k1c, Dennd5b, Gpr21, Utp25, Adrb1, Cacng2, Agmat, Lmtk2,
Prkcb

Down-regulated or lower (300):
Ppp4c, Tmem106c, Slc17a6, Endod1, Uck1, Slc13a3, Fam89b, Slc6a11, Bpifa1, Dnajc19, Vat1l, Wnt2b, Elof1, Kcnh8, Mmp15, Magel2, Nit2, Vav1, Stat3, Nr2e3, Atp1a2, Arhgap36, Qki, Lhx5, Cp,
Ccdc77, Gnai3, Abat, Ctss, Tfpi, Gmps, Mlc1, Exosc1, Cyp2e1, Nrsn2, Eddm3b, Plxdc2, Dpysl5, Slc6a9, Fhl1, Apeh, Amigo2, Pgm1, Slc39a12, Timp1, Cmbl, Shisal1, Glb1l3, Zbtb20, Fchsd2,
Txnip, Rbm4, Arrdc1, Hap1, Letmd1, Suv39h2, Ostc, Il17rb, Folr2, S100a16, Exosc3, Slc38a4, Mapk3, Gfra1, Isyna1, Lhfpl3, Dtd1, Slc2a5, Gjb6, Gltp, Klhl34, Elmo1, Hs6st2, Dlk1, Inpp4b,
Scand1, Ppp2r2b, Bcan, Glra3, Tmub1, Fpgs, C16ORF62, Micall2, Calb2, Clrn3, Chd7, Gpc5, Glra1, C15ORF26, Tulp4, Tyr, N4bp2, Maged2, Gprc5b, Junb, Fgfr1, Itih3, Slc18a1, Dppa4, Csf1,
C10ORF76, Zfp263, Apool, Fcgrt, Col9a1, Ctnna3, Cdkal1, Ppih, Lrig1, Sox11, Fstl1, C1ql2, Zfp423, Efemp2, Fibp, Pla2g4c, Pdlim2, Pld2, Pacs2, Akna, Cachd1, Aldh1l1, Slc8a3, Mylk, Bex3,
Ldlr, Plcd1, Bcs1l, Slc6a4, Serpinh1, Mettl21a, Atf3, Hopx, Kcnd3, Fabp12, A2m, RNASET2, Crlf2, Atp5pf, Tmem176a, Cacng5, Necab2, Hoxb13, Fads1, Daam2, Ndrg1, Ms4a3, Hmgcs2, Fbxl13, Snx22,
Slc34a1, Ddc, Fzd8, Gpr139, Mapkap1, Sntb1, Slc35b2, Adcy7, Pde1c, Higd1a, Prkn, Ahcyl2, Cbx5, Ythdf2, Palb2, Stx16, Zfp608, SERPINB1, Mtss1, Adamts2, Rec8, Ciao1, Oprm1, Prr18, Slc10a4,
Ret, Igdcc4, Pknox1, Pcbp3, Tspan4, Coq7, Rftn1, Aarsd1, Glp1r, Nrg4, Krt14, Cd74, Mageb1, Zcchc12, Chrm5, Ece2, Glra2, Jarid2, Adam28, Adamts16, Tacr3, Mep1b, Aqp4, Zfp521, Klkb1,
Atp13a4, Il17rc, Htr2c, Serpinf1, Uap1l1, Zng1, Vsx2, Mgmt, Nfyc, Amy2b, Slc5a3, Wscd1, Lgals8, Eml6, Tppp3, Pofut2, Cd81, Pmp22, Gfap, Gtf2a1, Get1, Atp11a, Rgs3, Cmtm8, Nts,
Baiap3, Slco3a1, Glo1, Padi2, Ebf3, Sema4g, Hmga1, Snx20, Clic6, Cdkn2c, Wdr6, Sparc, Scarb1, Samhd1, Ghr, Sema6d, Slc4a9, Sdc4, Dkk4, Isoc1, Ano6, Fbxl4, Btd, Rasgrp3, Dcn,
Selenop, Trabd, Dpysl3, Styxl1, Spint2, Cyb561d2, Ccdc106, Zfp618, Tmtc4, Isl1, Carhsp1, Sebox, Gpx3, Abhd4, Nrp2, Gnat1, Ncam1, Glud1, Gpr171, Axin1, Arl10, Hcrtr1, Sigirr, Ufc1, Jund,
Grb10, Mfsd2a, Pcsk6, Pbx3, Kcnj13, Sox13, Igf2, Gpn3, Pkia, Tube1, Masp2, Akr1d1, mt-Nd3, Kcne4, Vim, Tmem184b, Mki67, Ehd2, Pappa, Mgp, Gfus, Cmtm5, Prmt2, Entpd2, Tmx1
